Organism: Homo sapiens
Source: DisGeNET, all sources
Class: Disease or Syndrome

Score 0.3 or more (1):
TRPM6

Score below 0.1, mostly text-mined (5):
- TRPM7 (transient receptor potential cation channel subfamily M member 7)
- ACTN4 (actinin alpha 4)
- VEGFD (vascular endothelial growth factor D)
- PKD2 (polycystin 2, transient receptor potential cation channel)
- CLDN16 (claudin 16)

Disease: Hypomagnesemia 1, Intestinal
UMLS: C1865974
